Organism: Xenopus tropicalis
Source: Alliance of Genome Resources disease annotations
Evidence codes: IEA electronic annotation

Associated genes (1):
- gatm (glycine amidinotransferase (L-arginine:glycine amidinotransferase)): implicated via orthology, IEA based on GATM (Hsa)

Disease: Fanconi renotubular syndrome 1
A Fanconi syndrome that has material basis in heterozygous mutation in the GATM gene on chromosome 15q21.
Identifier: DOID:0080757
Synonyms: FRTS1
Parent terms: is a autosomal dominant disease; is a Fanconi syndrome
